# cellular localization

Organism: Mus musculus
Source: Gene Ontology annotations
Aspect: biological process
Further genes annotated only to more specific terms: 1930
Evidence codes: IDA direct assay

A cellular localization process whereby a substance or cellular entity, such as a protein complex or organelle, is transported to, and/or maintained in, a specific location within a cell including the localization of substances or cellular entities to the cell membrane.

Genes annotated directly (1):
- Myo1d (myosin ID): involved in, IDA (part of hippocampal formation; part of pontine nuclear group) PMID:22284616

Identifier: GO:0051641
Synonyms: cellular localisation; establishment and maintenance of cellular localization; establishment and maintenance of localization in cell or cell membrane; single organism cellular localization
Parent terms: is a cellular process; is a localization
Child terms with annotated genes: intracellular transport (1246); establishment of localization in cell (1540); maintenance of location in cell (76); actin cortical patch localization (1); localization within membrane (629); ribonucleoprotein complex localization (1)
